# PTGS2

Organism: Homo sapiens
Source: Harmonizome dataset Pathway Commons Protein-Protein Interactions
Set type: interacting protein
Association: protein-protein associations from low-throughput or high-throughput protein-protein interaction data
Measurement: association by data aggregation

prostaglandin-endoperoxide synthase 2 (prostaglandin G/H synthase and cyclooxygenase). Prostaglandin-endoperoxide synthase (PTGS), also known as cyclooxygenase, is the key enzyme in prostaglandin biosynthesis, and acts both as a dioxygenase and as a peroxidase. There are two isozymes of PTGS: a constitutive PTGS1 and an inducible PTGS2, which differ in their regulation of expression and tissue distribution. This gene encodes the inducible isozyme. It is regulated by specific stimulatory events, suggesting that it is responsible for the prostanoid biosynthesis involved in inflammation and mitogenesis. [provided by RefSeq, Feb 2009] (NCBI Entrez Gene Database, 5743)

Genes (184):
ABCE1, ABHD16A, ACLY, ACSL5, ACTA1, ACTG1, ACTR1B, AFG3L2, AIFM1, ALDH8A1, AP1G2, AP2M1, AP3B1, ATP2A2, ATP5F1A, ATP5PO, CALML5, CAMK2G, CASK, CAV1, CCT3, CCT5, CDK2, CELF2, CKAP5,
CNP, COPE, COPG2, COPS3, COPS5, COPS7A, COQ8A, COX6C, CTNNB1, CUL1, CUL4A, CYFIP1, CYFIP2, DDB1, DDX3X, DDX5, DERL1, DHX16, DIAPH1, DIS3, DNAJA1, DPM3, EEF1G, EEF2, EFTUD2,
EIF3L, ELAVL1, ELMO1, EP300, ERBB2, FARSA, GTF2I, H2AC19, H2BC3, HACD3, HELLS, HK1, HNRNPH3, HNRNPR, HSPB1, IGHA1, IGKC, IPO5, IQGAP3, KHSRP, KIF2A, KPNB1, LAS1L, LBR, LDHA,
LDHAL6A, LDHB, LRRC47, LRRK2, MAGED2, MAPK3, MCM3, MMS19, MOGS, MSH2, MSH5, MTHFD2, MYL1, MYL6, MYO1B, MYO1C, MYO1D, NAT1, NCLN, NDUFB4, NOMO2, NTPCR, NUCB1, NUCLEOLIN, NUP107,
NUP133, NUP160, PCNA, PFKP, PGM3, PHB1, PKM, POLD1, PRPF6, PSMC5, PSMC6, PSMD1, PSMD2, PSMD5, PSMD6, PTCD3, PTGIS, PTGS1, PYCR1, PYGB, RACK1, RBM39, RBX1, RO60, RPL10A,
RPL11, RPL12, RPL13, RPL14, RPL19, RPL23, RPL23A, RPL24, RPL3, RPLP0, RPS11, RPS14, RPS15A, RPS16, RPS19, RPS2, RPS20, RPS23, RPS27, RPS3, RPS3A, RPS4Y1, RPS5, RPS7, RPS8,
SAMHD1, SELENOS, SENP3, SF3B2, SF3B3, SFXN1, SLC25A1, SLC25A11, SLC25A22, SLC25A4, SLC25A5, SLC25A6, SLFN5, SMAP1, SPTLC1, SSR4, SUMO1, THOC1, TOR1AIP1, TP53, TRAP1, TUBA1A, TUBG1, TUFM, UBC,
UBE3C, VCP, VPS4A, WASF1, WASF2, WDR5, YME1L1, YWHAE, ZFP36

Link: http://www.ncbi.nlm.nih.gov/gene/5743
